Organism: Arabidopsis thaliana
Source: miEAA, miRBase Seed family mature

microRNAs (1):
- ath-miR870-5p

microRNA set: AGAACAU
